Set: lower basal lateral hypothalamic area
Species: Mus musculus (genes given as human orthologs)
Database: Harmonizome dataset Allen Brain Atlas Adult Mouse Brain Tissue Gene Expression Profiles
Set type: tissue
Association: gene-tissue associations by differential expression of gene across tissues
Measurement: gene expression by in situ hybridization

High expression (464):
UGT1A4 CWC25 CLCF1 C1orf146 SLC25A38 PI15 CHAF1A A1BG DNAJC16 CBY3 SMAD2 KIF17 ISL2 COPG1 KRT34 TMPRSS11A TRNT1 C19orf53 SHD CLDN12 GPR62 DOCK6 TBXAS1 IL7R YDJC
FOSL2 SLC30A5 FGF21 DAXX SP1 IFIT2 RBM4 SH3KBP1 MBD6 CDK18 GAN RBPMS LDOC1 TIMP2 DCLRE1B ASB9 WEE2 ARMC3 TGM5 CFDP1 MICU2 ITPRID1 NUBPL NDFIP1 TGFBR1
HACL1 ADCYAP1 ADGRG6 BSPRY RAD51B PCBD1 PIGY HINT3 KIF2C SYPL2 EFCAB5 MUC13 RPS23 GPATCH2 ALDH1L1 OR6S1 TMC3 BEX4 CATSPERG GLO1 ZNF275 ACSS1 USP50 DCXR ZC2HC1B
IGF2 PIGL MYCBPAP CDK20 PHOSPHO2 PKP3 H2AZ2 IGSF6 RBM44 SUSD1 IL6R C9orf40 LRRN4CL TEFM RBM27 MEGF6 SEMA4A BPIFB1 LGALS3 PEX11G PLA2G1B EMILIN1 SLC12A4 RALB CCDC68
FGF4 NKAIN2 GABRP SLC39A11 ZNF205 CPXM2 LARS2 B3GNT3 BHLHA15 PCTP ITM2A VSIG8 FGF20 TAL2 LTB4R CD300E IDO2 SHKBP1 FAM114A2 TTC3 CST7 WASHC3 MSRB2 DUSP19 NMRK1
ZNF395 NKG7 CAPN9 ZFR CRYBA2 ALPI ANGPTL1 FCRL5 PLPP5 LUC7L XPC NUP155 ACRV1 SLC16A10 CWC15 ATG7 RBM12 IL17F SLC3A1 TRIM71 TKT FBLN1 BMAL2 ZMYND19 TEKTL1
AQP7 HDC ODF4 THAP12 RIPK3 BCS1L HOXB13 EDN3 CNPY4 ZNF618 ARFIP1 ARHGAP6 PHF14 MAIP1 TMEM168 SPON2 GATC MAGED1 GTF3C2 COL6A6 CRYBG2 ADRA2A FBXL4 LRCH1 ARL10
LRIT1 EBF3 JARID2 PIK3IP1 KIN STARD6 NME3 TAS2R60 OR5A1 TOX4 C3AR1 SPMIP5 SLC1A4 SOFU1 ENTPD1 LCN8 GHRHR MYH3 MEPCE HDAC11 GPR35 MCCC2 SELP MKNK1 DES
MYBPC2 TRIM17 ART4 AVPR1A LOXL3 LAIR1 NR2E3 MYOF TRIM39 SCN7A KRCC1 CYP2E1 RNASE10 ICAM2 SESN2 EPCIP TAOK3 RCCD1 PNCK ZHX1 NAGS DSCAM RNF135 DMBT1 DCN
JPT1 SMURF1 PFDN5 SLC7A5 ABRA TAC3 ADM SPATA33 MEGF8 TENT5A GOLT1B CMKLR2 WIF1 SEC22A IL10 CEP41 P2RX3 ITGB6 SGSM1 TFAP2D NOX4 NBR1 FBXO43 CHD5 WDR6
MME GRAMD1A HEMGN ITIH1 ZMYM5 NR2C1 CCDC93 LLPH UCK2 LEPR FGF3 CDX1 CTPS2 FKBP6 RNASE4 PHF1 EXOC7 NR1H3 FNIP2 TNFRSF17 C1QL4 AAMP CPLANE1 YWHAB VPS11
IL22RA1 CD200 HPX TMED10 MATR3 DHX57 ADAMTS2 HIGD1A CST5 CMTR1 AXIN1 HCRT MPO RWDD2A ING4 HYCC1 C1orf174 ANKS6 KPLCE TAC1 ACTL7B MEIOC CCDC122 FRG1 RHOV
MGP PAX9 LSM1 PKP4 DTX2 IQCE ANXA13 IL6 CNST PMCH FRMD8 ADRB2 ITGA10 MAPKAPK3 AMHR2 PAM FBP2 CD1D SNCAIP BSX PCCA SPATA4 NFIL3 SMPD2 C9orf152
WDR74 BLOC1S6 PHLDA1 AAR2 AAAS CARTPT HCK U2SURP RUFY2 ISM1 TBXT RPS25 PLSCR1 RBL1 BTF3L4 TIMCC TMED3 UGT2B28 RD3 GSTA3 SLC9A6 L3MBTL1 TMPRSS7 CNPY3 SLC6A18
FAM53A PABPC4 HGD REEP3 AKNAD1 P2RY10 F13B ZBTB5 BLOC1S1 RFC4 DONSON RBM28 AMY2B TRMT5 CYP39A1 TTC23L ZC3H8 MND1 DENND10 PKIA RNF128 SAMSN1 ENOX2 RPA3 ABCC9
FIBP CCDC51 RPS28 EAF2 BRD1 LRRC58 MACROD1 GPC4 FOXM1 BCAP29 CDH3 ADAMTS1 IL11RA SSPN PCDH17 CINP ZNF658 SCG5 CRIP3 LHFPL4 AKAP8L CLCC1 HOXB6 FAM107B PDCD11
MARCO DNAJC24 LIN9 MYG1 ARPC1B PODNL1 RPN2 NIT2 SLX4 MMP21 STX17 AFF4 SPACA4 USP1 RAX NTAN1 MTTP NUP42 NATD1 RAB27B ARID3A BTNL9 NHLH2 HDGFL3 LIMK1
URI1 FZD5 CLRN3 GSK3B SLC5A2 USE1 HSP90B1 TMEM38B SETD1A CHD2 SYNGR3 AKR1B10 ARSK SLC6A3 PGRMC1 RPL35A SH3YL1 GBP6 PDIA2 TEKT4 TSHR DCDC2 WDR1 PRSS50 OLFML3
IGSF10 MAP3K8 PLCD1 THNSL2 MORN4 IL10RA DDX20 ECE1 RBMX2 JADE1 MOGAT2 PRND TMEM253 CCL22

Low expression (496):
ZP3, NAA30, TWIST1, NFAM1, SPACA9, CEP295, KRT79, LAPTM4B, HKDC1, TMEM216, TNS4, PPARGC1B, TPCN1, HOXC4, TRIM8, CENPP, FAM91A1, KIF9, ZDHHC3, PTPN20, C3orf18, AK9, UPK1A, OR13J1, SLC38A9,
PATE2, ANKRD12, DEPDC1B, ISG20L2, RWDD3, MARCHF3, PIGX, NUP210L, PDZRN3, CBX6, SPPL2C, PRKD1, PNPLA5, FARP1, TNNT2, GPBAR1, CDK6, CCNO, SCYL3, LRRIQ1, GPKOW, E2F8, BRDT, SPOPL, GSC,
LOC100652824, DKK1, TMED5, IFT54, PACSIN3, CNEP1R1, HOXC12, MARCHF9, GPCPD1, GFOD1, FBXL15, PRR29, TICAM2, BMPR1B, SRSF9, KLHL3, ZDHHC21, HES2, VRK1, HDX, SPRED2, ARL11, KRT75, FCAMR, TMEM220,
TAF3, RAB7A, RTP1, C16orf46, DPP3, SCNN1A, ZNF800, UMODL1, KRT35, EXOC5, FKTN, LY6G5C, CIT, PTEN, AGR3, FEZF2, SPRYD7, CCNA1, EFHC1, SLC4A5, MFRP, RMDN3, PSMD12, MYF5, ABRAXAS1,
NOP10, OCA2, JADE3, FOXK1, NGF, GAB3, TCHHL1, PEX10, PTPRS, RINT1, TEDC2, SHOC1, MTRFR, NKAP, IL17RE, KCTD17, HOXA7, ZNF513, UBXN1, NOL10, LPAR3, LMNB1, BARX1, CYP2C18, OVOS2P,
ALOXE3, STK10, GID4, TRIM11, CKLF, ZFP62, CRISP1, KDM5C, PUDP, ZBTB37, HGS, AFF1, ITGB1BP2, H2AJ, GTSF1L, ZNF667, LIF, CAMK1D, ZNF367, PIGB, ADAMTS10, CRYBG3, GLCCI1, FAR2, EIF1AD,
ARL13A, GRPEL2, BRSK2, GRIK4, DOCK3, PRKD2, KRT82, IFT46, SIGLEC8, CFAP299, TNRC18, KLF11, OR51F2, CNKSR2, MTRF1L, SKP2, PRKAA1, DSTYK, RNF20, TEX30, BNIP1, NAPA, OPRD1, PIP5K1C, CCDC13,
PRADC1, EEF1AKMT2, ZNF438, NEB, PILRB, JMJD1C, ZNF354C, GPR87, CACYBP, ABCC5, ZNF804A, ADCY1, ABHD6, PPP2R1B, MRPS24, PRPS2, SNX31, TRPV2, IBSP, C12orf60, MMS22L, ZNF473, SLC6A2, NT5M, FNDC10,
FBXL9P, LATS2, MAFB, PTRH1, USF3, GPR151, ZC3H12C, DARS1, TBC1D30, LIPN, ZDHHC8, MPHOSPH10, HAL, TSEN54, DLGAP3, PCDHGB7, KLF12, LARGE2, HIF1AN, POLRMT, PCDHB11, PABPN1L, TRIM33, CTNNA2, XKR8,
ODF1, MRPL41, NTN3, OCEL1, TADA1, ANKEF1, FPGT, MAP2K2, HPS4, TRIM72, PDS5A, SWSAP1, TNFSF18, SCTR, TCF12, RAD51C, PCGF3, RNF4, PLGRKT, KLF13, TRIM10, POLI, SLC5A1, VAMP7, TPPP2,
LSM14B, PLPPR1, TKTL1, RAPGEF6, DDX4, FBXO42, TMEM8B, MDFIC, CDKN2A, CFAP157, ABO, VPS13A, DSC3, RPL27, PLPBP, ARHGEF5, WFIKKN2, BSN, CTRB2, PCDHAC2, METTL3, LZTS1, KLB, S100A3, MNAT1,
TEN1, CAMTA2, SCGB3A1, PDCD10, SLC15A5, KPNA2, TXLNG, CFAP96, GNPDA2, CCDC121, CEP126, PTBP3, RNF182, DRC11, COL4A6, INIP, LRRC36, ZNF8, SERPINA7, HPS6, TTI2, MSRB1, GPHB5, RBFOX2, PRRG2,
TNNT1, SYVN1, TBX4, RB1CC1, SLC35D4, CFLAR, PTER, DPP8, ZBTB16, TMEM160, GPR15, TUBD1, NOTCH4, KRT80, R3HDM4, MECR, SEC24D, PRPSAP1, HEPHL1, CREBBP, MPZ, SLC71A2, GRAMD2A, ZNF341, COX20,
SCFD1, RASL12, BZW2, KLHDC1, GNAT3, GIGYF2, TPRG1, SLIT3, WASF2, P3H2, PTPN4, PIGK, UFM1, MCHR1, NOCT, ZSWIM4, CDKN2AIP, UNC50, PLEKHG6, LRCH4, BTNL2, TAF5L, STARD3, ARID5A, FBXW7,
ZBTB17, TRIM37, PDE6C, STRA6, RNF7, E2F2, KRT12, PLEKHG5, CCDC126, VPS26C, PCDHA6, FXYD3, CIMAP1A, LOC100505767, MUSK, BAP1, METTL1, DDX49, NLRP4, XRCC3, CFAP65, AREL1, NRIP3, NCBP1, CHD1,
KIF1C, ANGPTL6, SERPINB9, LRRIQ3, MXD1, MOB4, WWP1, COMMD7, WDR38, WDR44, NDUFA8, SLCO6A1, FAM169A, KIF11, CEP72, PLPP7, TRMT44, THOC1, CFAP53, ZNF444, TROAP, YBX2, ATP5MK, POLH, EIF1AX,
C18orf54, VIRMA, SULT2B1, TRPA1, LRRC8B, ROBO3, TRAPPC8, MIDEAS, IRX4, TAMM41, MRPL34, KIAA1549L, OTC, CHERP, OPA3, DDHD2, TBC1D5, OR4D5, SH3RF3, ASPH, PAN2, MBD2, HIGD1C, NUP188, EFR3A,
RSPO2, AQR, FIBCD1, PDZD7, PDCD6, GALR3, ATAD2, RBPJ, BRMS1, RP2, PLCE1, H1-2, PIRT, COX18, RBP2, EMP2, HIF3A, TLK2, MTPAP, MED23, ZC2HC1A, TDP2, PCDHA13, TMEM74, RHOH,
MINPP1, MFAP3L, PDPN, ZNF471, TMEM98, AP5S1, SUPV3L1, PRKAG1, SMC3, RNASE6, L3MBTL3, PACRG, CFAP43, SLC7A7, KCNMB1, EDEM3, PURB, PDCD2L, MAPKAPK2, C19orf18, FAAH, IL5, RUMY1, PPIL6, ATP1A1,
VPS36, PIGM, OR4E2, DDX3Y, MIPOL1, RIPK1, PRSS56, BDKRB2, CBLB, CNIH4, LMTK2, PLEKHG4, HPS1, MICB, RMC1, ACADVL, LMAN2, CEP20, AOC3, TBC1D9, ULK1
